# increased B cell proliferation

Organism: Mus musculus
Source: Mouse Genome Informatics, Mammalian Phenotype annotations of single-gene genotypes

greater than normal expansion rate of the B cell population by cell division in response to stimuli

Genes whose perturbation gives this phenotype (70):
- Nfkb1 (nuclear factor of kappa light polypeptide gene enhancer in B cells 1, p105): Nfkb1<tm1Brv>/Nfkb1<tm1Brv> PMID:9529315
- Unc93b1 (unc-93 homolog B1, TLR signaling regulator): Unc93b1<tm1.1Kmiy>/Unc93b1<tm1.1Kmiy> PMID:21683627
- Il2 (interleukin 2): Il2<tm1Hor>/Il2<tm1Hor> PMID:7517363; Il2<tm1Hor>/Il2<tm1Hor> PMID:7489743
- Slpi (secretory leukocyte peptidase inhibitor): Slpi<tm1Nkw>/Slpi<tm1Nkw> PMID:12615907
- Pawr (pro-apoptotic WT1 regulator): Pawr<tm1Jmos>/Pawr<tm1Jmos> PMID:12970181
- Tyrobp (TYRO protein tyrosine kinase binding protein): Tyrobp<tm1Ttk>/Tyrobp<tm1Ttk> PMID:21727189
- Birc3 (baculoviral IAP repeat-containing 3): Birc3<tm1Jda>/Birc3<tm1Jda> PMID:21048983
- Tnfrsf21 (tumor necrosis factor receptor superfamily, member 21): Tnfrsf21<tm1Ddy>/Tnfrsf21<tm1Ddy> PMID:12515813
- Fasl (Fas ligand): Fasl<tm1.1Cgm>/Fasl<tm1.1Cgm> PMID:20971954
- Spta1 (spectrin alpha, erythrocytic 1): Spta1<sph-ha>/Spta1<sph-ha> PMID:1934076
- Clec4a2 (C-type lectin domain family 4, member a2): Clec4a2<tm1.1Cfg>/Clec4a2<tm1.1Cfg> PMID:23118208
- St6galnac2 (ST6 (alpha-N-acetyl-neuraminyl-2,3-beta-galactosyl-1,3)-N-acetylgalactosaminide alpha-2,6-sialyltransferase 2): St6galnac2<tm1.1Cfg>/St6galnac2<tm1.1Cfg> PMID:23118208
- Tank (TRAF family member-associated Nf-kappa B activator): Tank<tm1Aki>/Tank<tm1Aki> PMID:19668221
- Ighm (immunoglobulin heavy constant mu): Ighm<tm1.1(IGH-2)Cog>/Ighm<tm1.1(IGH-2)Cog> PMID:20133609
- Syk (spleen tyrosine kinase): Syk<tm1.1Tara>/Syk<tm1.1Tara> PMID:16713566
- Nr4a1 (nuclear receptor subfamily 4, group A, member 1): Nr4a1<tm1Jmi>/Nr4a1<tm1Jmi> PMID:32868928
- Cmah (cytidine monophospho-N-acetylneuraminic acid hydroxylase): Cmah<tm1Ykoz>/Cmah<tm1Ykoz> PMID:17296732
- Parp14 (poly (ADP-ribose) polymerase family, member 14): Parp14<Gt(OST415485)Lex>/Parp14<Gt(OST415485)Lex> PMID:19147789
- Ptpn22 (protein tyrosine phosphatase, non-receptor type 22 (lymphoid)): Ptpn22<tm1.1Kas>/Ptpn22<tm1.1Kas> PMID:21841778; Ptpn22<tm1.1Draw>/Ptpn22<tm1.1Draw> PMID:23619366; Ptpn22<tm1.1Draw>/Ptpn22<+> PMID:23619366
- Ikzf3 (IKAROS family zinc finger 3): Ikzf3<tm1Kge>/Ikzf3<tm1Kge> PMID:9806640
- Cd209d (CD209d antigen): Cd209d<tm1.1Cfg>/Cd209d<tm1.1Cfg> PMID:23118208
- Dtx1 (deltex 1, E3 ubiquitin ligase): Dtx1<tm1.2Mzl>/Dtx1<tm1.2Mzl> PMID:19592273
- Wipf1 (WAS/WASL interacting protein family, member 1): Wipf1<tm1Geha>/Wipf1<tm1Geha> PMID:11869681
- Rhog (ras homolog family member G): Rhog<tm1Tnr>/Rhog<tm1Tnr> PMID:14701744
- Chrnb2 (cholinergic receptor nicotinic beta 2 subunit): Chrnb2<tm1Jpc>/Chrnb2<tm1Jpc> PMID:15963492
- Lyn (Lyn proto-oncogene, Src family tyrosine kinase): Lyn<tm1Sor>/Lyn<tm1Sor> PMID:9252121; Lyn<tm1Sor>/Lyn<tm1Sor> PMID:19150426; Lyn<weeb>/Lyn<weeb> PMID:19150426; 1 more
- Gpr132 (G protein-coupled receptor 132): Gpr132<tm1Witt>/Gpr132<tm1Witt> PMID:11371358
- Ncoa3 (nuclear receptor coactivator 3): Ncoa3<tm1Jxu>/Ncoa3<tm1Jxu> PMID:16675958
- Mag (myelin-associated glycoprotein): Mag<tm1Rod>/Mag<tm1Rod> PMID:23118208
- Mark2 (MAP/microtubule affinity regulating kinase 2): Mark2<tm1Hpw>/Mark2<tm1Hpw> PMID:11287624
- Cd72 (CD72 antigen): Cd72<tm1Jrp>/Cd72<tm1Jrp> PMID:10549631; Cd72<tm1Tsub>/Cd72<tm1Tsub> PMID:23616572; Cd72<c>/Cd72<c> PMID:23616572
- Magt1 (magnesium transporter 1): Magt1<Gt(IST13422E1)Tigm>/Y PMID:29581357
- Otud7b (OTU domain containing 7B): Otud7b<tm1Dgen>/Otud7b<tm1Dgen> PMID:23334419
- Pkn1 (protein kinase N1): Pkn1<tm1Kik>/Pkn1<tm1Kik> PMID:23223530
- Cd81 (CD81 antigen): Cd81<tm1Tmiy>/Cd81<tm1Tmiy> PMID:9250665; Cd81<tm1Geha>/Cd81<tm1Geha> PMID:9380722
- Bub1b (BUB1B, mitotic checkpoint serine/threonine kinase): Bub1b<tm1.1Hsl>/Bub1b<+> PMID:23878276
- Card11 (caspase recruitment domain family, member 11): Card11<em2Welu>/Card11<em2Welu> PMID:31784498
- Cd22 (CD22 antigen): Cd22<tm2Tft>/Cd22<tm2Tft> PMID:15378059; Cd22<tm3Tft>/Cd22<tm3Tft> PMID:15378059; Cd22<tm1Tft>/Cd22<tm1Tft> PMID:15378059
- Dok3 (docking protein 3): Dok3<tm1Kplm>/Dok3<tm1Kplm> PMID:17363732
- Samsn1 (SAM domain, SH3 domain and nuclear localization signals, 1): Samsn1<tm1Xyw>/Samsn1<tm1Xyw> PMID:19923443
- Cd300c2 (CD300C molecule 2): Cd300c2<tm1Shib>/Cd300c2<tm1Shib> PMID:21727189
- Pirb (paired Ig-like receptor B): Pirb<tm1Ttk>/Pirb<tm1Ttk> PMID:12021780
- Tnfrsf13b (tumor necrosis factor receptor superfamily, member 13b): Tnfrsf13b<tm1Rjb>/Tnfrsf13b<tm1Rjb> PMID:11371359; Tnfrsf13b<tm1Vmd>/Tnfrsf13b<tm1Vmd> PMID:11429549
- Sfn (stratifin): Sfn<tm1Mak>/Sfn<tm1Mak> PMID:21205887
- Gapt (Grb2-binding adaptor, transmembrane): Gapt<tm1.1Wz>/Gapt<tm1.1Wz> PMID:18559951
- Igh (immunoglobulin heavy chain complex): Igh<tm1(Myc)Janz>/Igh<+> PMID:15735016; Igh<tm1Mnz>/Igh<tm1Mnz> PMID:11896394; Igh<tm2Mnz>/Igh<tm2Mnz> PMID:11896394
- Arhgdib (Rho, GDP dissociation inhibitor beta): Arhgdib<tm1Len>/Arhgdib<tm1Len> PMID:9307064
- Gabpb2 (GA repeat binding protein, beta 2): Gabpb2<Gt(RRJ488)Byg>/Gabpb2<Gt(RRJ488)Byg> PMID:18628204
- Igha (immunoglobulin heavy constant alpha): Igha<tm1(Myc)Janz>/Igha<+> PMID:15199411
- Plcl2 (phospholipase C-like 2): Plcl2<tm1Tta>/Plcl2<tm1Tta> PMID:14517301
- Pou2af1 (POU domain, class 2, associating factor 1): Pou2af1<tm1Rgr>/Pou2af1<tm1Rgr> PMID:16713566
- Mfng (MFNG O-fucosylpeptide 3-beta-N-acetylglucosaminyltransferase): Mfng<tm1.1Cfg>/Mfng<tm1.1Cfg> PMID:23118208
- Nfkbia (nuclear factor of kappa light polypeptide gene enhancer in B cells inhibitor, alpha): Nfkbia<tm1Fey>/Nfkbia<tm1Fey> PMID:11067893
- S1pr2 (sphingosine-1-phosphate receptor 2): S1pr2<tm1Rlp>/S1pr2<tm1Rlp> PMID:21642988
- Nfkb2 (nuclear factor of kappa light polypeptide gene enhancer in B cells 2, p49/p100): Nfkb2<tm1Brv>/Nfkb2<tm1Brv> PMID:9314550
- Prkcd (protein kinase C, delta): Prkcd<tm1Kin>/Prkcd<tm1Kin> PMID:11976687
- Lgals9 (lectin, galactose binding, soluble 9): Lgals9<tm1.1Cfg>/Lgals9<tm1.1Cfg> PMID:23118208
- Btla (B and T lymphocyte associated): Btla<tm1Kmm>/Btla<tm1Kmm> PMID:12796776
- Plcg2 (phospholipase C, gamma 2): Plcg2<tm1Jni>/Plcg2<tm1Jni> PMID:17030619
- Niban3 (niban apoptosis regulator 3): Niban3<tm1Jyw>/Niban3<tm1Jyw> PMID:31412363
- Rassf5 (Ras association (RalGDS/AF-6) domain family member 5): Rassf5<tm1Kina>/Rassf5<tm1Kina> PMID:21194982
- Myc (Myc proto-oncogene, bHLH transcription factor): Myc<tm1Lbox>/Myc<tm1Lbox> PMID:15687498
- Rarres1 (retinoic acid receptor responder (tazarotene induced) 1): Rarres1<tm1.2Mhl>/Rarres1<tm1.2Mhl> PMID:35541897
- Pparg (peroxisome proliferator activated receptor gamma): Pparg<tm1Tka>/Pparg<+> PMID:10549291
- Pdcd1 (programmed cell death 1): Pdcd1<tm1Hon>/Pdcd1<tm1Hon> PMID:9796923
- Bcl3 (B cell leukemia/lymphoma 3): Bcl3<tm1Sbn>/Bcl3<tm1Sbn> PMID:24244019
- Elf4 (E74 like ETS transcription factor 4): Elf4<tm1Nim>/Elf4<tm1Nim> PMID:12387738
- Dok1 (docking protein 1): Dok1<tm1Yyam>/Dok1<tm1Yyam> PMID:10640270
- Bank1 (B cell scaffold protein with ankyrin repeats 1): Bank1<tm1Kuro>/Bank1<tm1Kuro> PMID:16546095
- Tnip1 (TNFAIP3 interacting protein 1): Tnip1<tm1.1Pcoh>/Tnip1<tm1.1Pcoh> PMID:21606507

Identifier: MP:0005154
Synonyms: B cell hyperproliferation; B-cell hyperproliferation; enhanced B cell proliferation; enhanced B-cell proliferation; increased B-cell proliferation
Parent terms: is a increased cell proliferation; is a abnormal B cell proliferation
